Disease: Patent Ductus Arteriosus 2
Species: Homo sapiens
Database: Rat Genome Database disease ontology annotations
Identifier: DOID:9003602
Synonyms: PDA2
Parent terms: is a patent ductus arteriosus
Evidence codes: IAGP association of genotype and phenotype

Genes annotated directly (1):
- TFAP2B (transcription factor AP-2 beta): IAGP from ClinVar; IAGP from OMIM
